Kinase: ACVR1 (activin A receptor type 1)
Species: Homo sapiens
Database: KEA3, Cheng.PPI library
Content: binding partners compiled by Cheng and colleagues

Interacting proteins (57):
- ACVR2A (activin A receptor type 2A)
- AP2B1 (adaptor related protein complex 2 subunit beta 1)
- BMP2 (bone morphogenetic protein 2)
- BMP7 (bone morphogenetic protein 7)
- CDK14 (cyclin dependent kinase 14)
- CHN1 (chimerin 1)
- CREBBP (CREB binding lysine acetyltransferase)
- DUSP13B (dual specificity phosphatase 13B)
- ENG (endoglin)
- FANCL (FA complementation group L)
- FBXO30 (F-box protein 30)
- FCHO1 (FCH and mu domain containing endocytic adaptor 1)
- FGD6 (FYVE, RhoGEF and PH domain containing 6)
- FKBP4 (FKBP prolyl isomerase 4)
- FNTA (farnesyltransferase, CAAX box, subunit alpha)
- GDF5 (growth differentiation factor 5)
- IGSF1 (immunoglobulin superfamily member 1)
- IKBKB (inhibitor of nuclear factor kappa B kinase subunit beta)
- INHBA (inhibin subunit beta A)
- INHBB (inhibin subunit beta B)
- INHBC (inhibin subunit beta C)
- KLHL35 (kelch like family member 35)
- NEK8 (NIMA related kinase 8)
- NKIRAS1 (NFKB inhibitor interacting Ras like 1)
- NRAS (NRAS proto-oncogene, GTPase)
- NUAK2 (NUAK family kinase 2)
- PAK1 (p21 (RAC1) activated kinase 1)
- PLEK (pleckstrin)
- PLEKHB1 (pleckstrin homology domain containing B1)
- PLEKHJ1 (pleckstrin homology domain containing J1)
- RAB17 (RAB17, member RAS oncogene family)
- RAB25 (RAB25, member RAS oncogene family)
- RAB33B (RAB33B, member RAS oncogene family)
- RAB3B (RAB3B, member RAS oncogene family)
- RAB6B (RAB6B, member RAS oncogene family)
- RAP2A (RAP2A, member of RAS oncogene family)
- RASD2 (RASD family member 2)
- RASL12 (RAS like family 12)
- RHEBL1 (RHEB like 1)
- RHOD (ras homolog family member D)
- RHOJ (ras homolog family member J)
- RPS27A (ribosomal protein S27a)
- SKIC8 (SKI8 subunit of superkiller complex)
- SMAD1 (SMAD family member 1)
- SMAD5 (SMAD family member 5)
- SMAD9 (SMAD family member 9)
- SOCS6 (suppressor of cytokine signaling 6)
- STX8 (syntaxin 8)
- TGFBR1 (transforming growth factor beta receptor 1)
- THRB (thyroid hormone receptor beta)
- TTC17 (tetratricopeptide repeat domain 17)
- TTC27 (tetratricopeptide repeat domain 27)
- UBE2E3 (ubiquitin conjugating enzyme E2 E3)
- UBXN1 (UBX domain protein 1)
- USP39 (ubiquitin specific peptidase 39)
- VDR (vitamin D receptor)
- VEPH1 (ventricular zone expressed PH domain containing 1)
